Organism: Homo sapiens
Source: miEAA, GO Annotations indirect mature

microRNAs (48):
hsa-miR-125a-5p, hsa-miR-125b-5p, hsa-miR-134-5p, hsa-miR-144-3p, hsa-miR-149-5p, hsa-miR-15b-5p, hsa-miR-16-1-3p, hsa-miR-182-5p, hsa-miR-193b-3p, hsa-miR-2115-3p, hsa-miR-23b-3p, hsa-miR-25-3p, hsa-miR-296-3p, hsa-miR-31-5p, hsa-miR-3118, hsa-miR-3121-3p, hsa-miR-3164, hsa-miR-3173-3p, hsa-miR-320a-3p, hsa-miR-3529-3p, hsa-miR-3671, hsa-miR-421, hsa-miR-4428, hsa-miR-4450, hsa-miR-4468,
hsa-miR-4484, hsa-miR-4521, hsa-miR-4696, hsa-miR-4709-5p, hsa-miR-5186, hsa-miR-5197-3p, hsa-miR-520d-5p, hsa-miR-524-5p, hsa-miR-586, hsa-miR-598-3p, hsa-miR-607, hsa-miR-625-5p, hsa-miR-646, hsa-miR-6809-5p, hsa-miR-6820-3p, hsa-miR-6888-5p, hsa-miR-6891-5p, hsa-miR-8053, hsa-miR-8087, hsa-miR-92a-3p, hsa-miR-92b-3p, hsa-miR-93-3p, hsa-miR-93-5p

microRNA set: regulation of mRNA stability involved in cellular response to UV (GO:1902629)
